Organism: Bos taurus
Source: Gene Ontology annotations
Aspect: biological process
Evidence codes: IEA electronic annotation; ISS sequence or structural similarity

Genes annotated directly (2):
- FXR1 (FMR1 autosomal homolog 1): involved in, IEA; ISS
- ALKBH5 (alkB homolog 5, RNA demethylase): involved in, ISS

Genes annotated directly: involved in, IEA (5):
- FUS (FUS RNA binding protein)
- WNK3 (WNK lysine deficient protein kinase 3)
- AR (androgen receptor)
- WNK1 (WNK lysine deficient protein kinase 1)
- CAPRIN1 (cell cycle associated protein 1)

Further genes annotated to more specific terms (231):
A0A3Q1LMR9, A0A3Q1LNR2, A0A3Q1M588, A0A3Q1NKE0, A0AAA9TSS4, A0ABI0P0X3, ABRAXAS1, ABRAXAS2, ABT1, ACTA1, ACTA2, ACTN1, ACTN2, ADIG, ADPRHL1, AGO2, ARHGEF10, AURKB, BBS5, BCCIP, BOP1, BRIX1, BSCL2, C1QBP, C2CD3,
CAPN3, CCDC61, CCDC69, CCP110, CDC20B, CDS2, CENPA, CENPC, CENPE, CENPH, CENPI, CENPK, CENPN, CENPO, CENPP, CENPT, CENPW, CENPX, CEP135, CEP152, CEP295, CEP44, CEP63, CEP72, CEP85,
CETN1, CETN2, CFLAR, CHEK2, CNTROB, CPAP, CSDE1, CSNK1D, CSRP1, CSRP2, CSRP3, DAZAP2, DCAF13, DDX6, DEUP1, DHX29, DHX30, DHX37, DYNC1H1, EDC3, EFL1, EIF2A, EIF2S1, EIF5, EIF5B,
EIF6, ERAL1, F1MR01, FASTKD2, FITM1, FITM2, FLII, G3BP1, G3BP2, G3MYE2, G3N1F5, GOLGA2, GRB7, GTPBP10, H3-3A, H3-3D, H3-4, H3-5, HAUS1, HAUS2, HAUS3, HAUS4, HAUS5, HAUS6, HAUS7,
HDAC3, HECA, HJURP, ITGB3BP, KASH5, KIAA0753, KIF11, KIF2A, KIF3B, KIF3C, KIF4A, KIFC1, KNTC1, KPNB1, KRT19, KRT8, LMOD2, LOC101906134, LOC132344360, LOC515823, LOC613345, LOC781224, LSM14A, LSM4, LZTS2,
MALSU1, MAP10, MAP9, MAPRE1, MAPRE2, MCAT, MCIDAS, MDN1, METTL15, METTL17, MIS12, MIS18A, MISP, MPV17L2, MRM2, MRPS2, MRTO4, MTERF4, MTG1, MTG2, MYOM1, MYOM2, MYOZ1, MYOZ2, MYPN,
MZT1, NASP, NCOR1, NDC80, NDUFAB1, NEBL, NEK2, NEURL2, NGRN, NIP7, NOA1A, NOP2, NOP53, NSUN4, NUP62, OGFOD1, OIP5, PATL1, PDGFRB, PISD, PLK4, POC1B, POC5, POGZ, PPP2R1A,
PRICKLE1, PROX1, PRRC2C, PWP2, RACGAP1, RBFA, RBM14, RC3H1, RCC1, RCC1L, RHOA, RPF2, RPL10L, RPL5, RPS28, RPSA, RRP7, RRS1, RTTN, SAC3D1, SASS6, SBDS, SEH1L, SEPTIN12, SIX4,
SKA1, SKA2, SKA3, SPICE1, STAG1, STAG2, SUGT1, TCAP, TIA1, TMOD1, TMOD2, TMOD3, TMOD4, TNNT1, TNNT2, TNNT3, TNRC6A, TPX2, TUBGCP3, TUFM, UBAP2L, WASHC5, WDR1, WDR62, WRAP73,
XRCC5, YTHDF1, YTHDF2, YTHDF3, ZFYVE1, ZNF574

GO term: membraneless organelle assembly
The aggregation, arrangement and bonding together of a set of components to form a non-membrane-bounded organelle.
Identifier: GO:0140694
Synonyms: non-membrane-bounded organelle assembly; non-membrane-bounded organelle formation; non-membrane-enclosed organelle assembly; non-membrane-enclosed organelle formation
Parent terms: is a organelle assembly
Child terms with annotated genes: septin ring assembly (1); myofibril assembly (35); P-body assembly (9); cytoplasmic stress granule assembly (17); ribosome assembly (53); spindle assembly (58); kinetochore assembly (31); centriole assembly (26); lipid droplet formation (7)
